Organism: Homo sapiens
Source: miEAA, miRBase Seed family mature

microRNAs (1):
- hsa-miR-4293

microRNA set: AGCCUGA
